# PMC3420248-1471-2164-13-213-S5.xls-Lipid Related-Additional File 5 Common DE Genes Related To Lipid Metabolism In AA And BJY TEAD1

Organism: Homo sapiens
Source: Enrichr library Rummagene transcription factors
Set type: gene sets mined from supplementary tables of open-access papers
Resource: https://rummagene.com/

Genes (27):
ACBD7, ACSL1, ACSS2, APOA4, APOH, ATP9A, CPTP, FABP1, FABP3, FDFT1, GDPD5, HADHA, NAAA, OSBP2, PLA2G4A, PLA2G7, PLCXD2, PMP2, PPARGC1A, PSAP, PTEN, RARRES2, RXRA, SNCA, SNX27,
SNX30, SNX4

Study: PMC3420248
